regulation of cellular response to very-low-density lipoprotein particle stimulus
Homo sapiens, Gene Ontology annotations

Any process that modulates the frequency, rate or extent of cellular response to very-low-density lipoprotein particle stimulus.

Identifier: GO:1905890
Synonyms: regulation of cellular response to VLDL particle stimulus
Parent terms: is a regulation of response to stimulus; is a regulation of cellular process
Regulates: regulates cellular response to very-low-density lipoprotein particle stimulus
Aspect: biological process
Evidence codes: IDA direct assay

Genes annotated directly (1):
- APOE (apolipoprotein E): involved in, IDA PMID:7592957
